# RING1 (ring finger protein 1) (part 1 of 9)

Organism: Homo sapiens
Source: GTRD 20.06
Method: at least one ChIP-seq meta-cluster of the factor in the promoter, -1000 to +100 bp from the transcription start site

Bound genes (23367):
5S_rRNA, A1BG-AS1, A2M-AS1, AAAS, AACS, AACSP1, AADACP1, AADAT, AAGAB, AAK1, AAMDC, AANAT, AAR2, AARD, AARS1, AARS2, AARSD1, AASDH, AASDHPPT, AASS, AATF, ABALON, ABAT, ABCA1, ABCA11P,
ABCA13, ABCA17P, ABCA2, ABCA3, ABCA4, ABCA5, ABCA7, ABCA8, ABCB1, ABCB10, ABCB4, ABCB6, ABCB8, ABCB9, ABCC1, ABCC10, ABCC11, ABCC12, ABCC13, ABCC3, ABCC4, ABCC5, ABCC5-AS1, ABCC6, ABCC8,
ABCC9, ABCD1P2, ABCD3, ABCD4, ABCE1, ABCF1, ABCF2, ABCF3, ABCG1, ABCG4, ABHD10, ABHD12, ABHD12B, ABHD14A, ABHD14A-ACY1, ABHD14B, ABHD15, ABHD16A, ABHD17A, ABHD17B, ABHD17C, ABHD2, ABHD3, ABHD5, ABHD6,
ABI2, ABI3BP, ABITRAM, ABL1, ABL2, ABLIM1, ABLIM2, ABLIM3, ABO, ABR, ABRACL, ABRAXAS2, ABT1, ABTB1, ABTB2, ABTB3, AC000068.2, AC000120.1, AC001226.1, AC002128.2, AC002347.2, AC002401.1, AC002401.3, AC002456.1, AC002465.1,
AC002470.1, AC002480.2, AC002480.4, AC002511.1, AC002563.1, AC003043.1, AC003092.1, AC003101.2, AC003102.1, AC003688.2, AC003965.2, AC003982.1, AC003986.2, AC003986.3, AC003991.1, AC004156.1, AC004160.1, AC004494.1, AC004520.1, AC004522.3, AC004528.2, AC004551.1, AC004584.3, AC004597.1, AC004672.2,
AC004706.1, AC004754.1, AC004771.3, AC004775.1, AC004801.5, AC004803.1, AC004817.2, AC004825.2, AC004830.2, AC004839.2, AC004854.2, AC004920.1, AC005013.1, AC005021.1, AC005034.2, AC005034.5, AC005046.1, AC005082.1, AC005154.4, AC005162.2, AC005180.1, AC005224.2, AC005225.2, AC005225.3, AC005253.1,
AC005277.1, AC005280.1, AC005288.1, AC005304.3, AC005323.2, AC005324.2, AC005324.5, AC005332.2, AC005332.4, AC005342.1, AC005381.1, AC005394.1, AC005486.1, AC005519.1, AC005520.5, AC005537.1, AC005544.1, AC005544.2, AC005609.2, AC005609.5, AC005614.1, AC005618.1, AC005618.2, AC005696.1, AC005696.2,
AC005703.4, AC005726.1, AC005726.2, AC005726.3, AC005726.5, AC005736.2, AC005740.4, AC005759.1, AC005779.2, AC005785.1, AC005856.1, AC005863.1, AC005899.3, AC005899.6, AC005899.8, AC005912.2, AC005920.4, AC005954.2, AC006003.1, AC006013.1, AC006017.1, AC006026.3, AC006027.1, AC006042.1, AC006058.3,
AC006065.3, AC006065.4, AC006076.1, AC006116.9, AC006148.1, AC006157.1, AC006213.2, AC006238.1, AC006296.2, AC006369.2, AC006372.2, AC006435.1, AC006441.3, AC006450.2, AC006483.2, AC006504.7, AC006511.4, AC006538.3, AC006946.3, AC006947.1, AC006960.2, AC006967.2, AC006974.1, AC006974.2, AC007029.1,
AC007036.2, AC007036.3, AC007064.2, AC007099.2, AC007100.1, AC007114.2, AC007223.1, AC007250.1, AC007283.1, AC007314.1, AC007327.2, AC007333.1, AC007342.1, AC007342.5, AC007378.1, AC007384.1, AC007389.5, AC007405.3, AC007423.1, AC007493.2, AC007540.1, AC007563.2, AC007566.1, AC007570.1, AC007608.2,
AC007637.1, AC007656.2, AC007663.3, AC007663.4, AC007679.1, AC007684.2, AC007780.1, AC007786.3, AC007834.1, AC007849.1, AC007878.1, AC007881.3, AC007922.1, AC007922.3, AC007923.4, AC007950.2, AC007991.3, AC007993.2, AC008026.3, AC008050.1, AC008060.2, AC008079.1, AC008115.1, AC008121.3, AC008147.2,
AC008154.1, AC008280.3, AC008406.3, AC008429.3, AC008438.2, AC008494.2, AC008517.1, AC008525.2, AC008537.2, AC008543.5, AC008551.1, AC008555.3, AC008569.2, AC008572.1, AC008592.4, AC008608.2, AC008622.2, AC008632.1, AC008641.1, AC008652.1, AC008655.2, AC008659.1, AC008667.4, AC008734.2, AC008735.2,
AC008735.4, AC008736.2, AC008738.1, AC008738.5, AC008742.1, AC008759.2, AC008760.2, AC008763.1, AC008764.6, AC008808.1, AC008825.1, AC008869.1, AC008870.3, AC008875.1, AC008877.1, AC008906.1, AC008906.2, AC008991.1, AC008992.1, AC009061.1, AC009063.1, AC009065.5, AC009093.2, AC009093.4, AC009097.4,
AC009102.1, AC009107.1, AC009118.2, AC009118.3, AC009119.2, AC009120.2, AC009126.1, AC009133.2, AC009133.3, AC009133.4, AC009137.1, AC009137.2, AC009145.2, AC009154.1, AC009163.6, AC009229.1, AC009229.2, AC009242.1, AC009248.2, AC009262.1, AC009269.3, AC009269.5, AC009276.1, AC009283.1, AC009292.2,
AC009309.1, AC009336.1, AC009487.1, AC009487.3, AC009495.3, AC009505.1, AC009522.1, AC009560.1, AC009570.1, AC009686.2, AC009720.1, AC009779.5, AC009812.1, AC009831.1, AC009831.3, AC009955.2, AC009961.1, AC010198.1, AC010205.1, AC010223.1, AC010319.5, AC010320.1, AC010320.3, AC010326.3, AC010327.5,
AC010336.6, AC010487.3, AC010531.5, AC010542.4, AC010542.5, AC010551.1, AC010551.3, AC010605.1, AC010632.1, AC010632.2, AC010654.1, AC010719.1, AC010735.2, AC010745.4, AC010761.2, AC010761.3, AC010761.4, AC010761.6, AC010809.2, AC010894.3, AC010907.2, AC010913.1, AC010969.2, AC010973.2, AC010976.1,
AC010980.1, AC010997.2, AC010997.3, AC010998.2, AC011337.1, AC011379.1, AC011445.2, AC011456.1, AC011462.4, AC011465.1, AC011466.1, AC011466.3, AC011468.1, AC011468.5, AC011474.2, AC011498.3, AC011509.2, AC011510.1, AC011518.1, AC011524.1, AC011632.1, AC011747.2, AC011815.1, AC011815.2, AC011933.2,
AC011939.3, AC012038.1, AC012038.2, AC012103.1, AC012181.1, AC012306.2, AC012313.7, AC012313.9, AC012317.1, AC012322.1, AC012339.1, AC012358.1, AC012358.3, AC012368.1, AC012456.1, AC012456.2, AC012467.1, AC012485.1, AC012506.1, AC012506.2, AC012506.3, AC012508.1, AC012511.1, AC012560.1, AC012640.3,
AC013394.1, AC013436.1, AC013451.2, AC013480.1, AC013553.3, AC013564.1, AC013565.3, AC013644.1, AC013652.2, AC013726.1, AC013731.1, AC015468.3, AC015563.2, AC015660.3, AC015674.1, AC015712.1, AC015712.4, AC015722.2, AC015727.1, AC015795.1, AC015802.4, AC015813.1, AC015813.4, AC015845.2, AC015849.2,
AC015849.4, AC015871.4, AC015878.2, AC015912.1, AC015912.3, AC015917.2, AC015961.1, AC016027.1, AC016027.2, AC016027.3, AC016257.1, AC016396.2, AC016405.1, AC016405.2, AC016526.4, AC016556.1, AC016687.2, AC016735.1, AC016738.1, AC016747.3, AC016773.1, AC016813.1, AC016876.3, AC016877.3, AC017083.1,
AC017100.1, AC017104.1, AC018358.1, AC018521.2, AC018521.3, AC018521.4, AC018521.7, AC018557.1, AC018558.2, AC018638.7, AC018648.1, AC018653.1, AC018653.3, AC018680.1, AC018685.2, AC018695.4, AC018730.1, AC018755.1, AC018878.1, AC019118.2, AC019131.2, AC019211.1, AC019254.1, AC019254.2, AC019257.2,
AC019349.1, AC020656.2, AC020658.4, AC020743.3, AC020765.2, AC020891.1, AC020891.3, AC020900.1, AC020910.5, AC020928.2, AC020978.4, AC020978.6, AC020978.7, AC020980.1, AC021188.1, AC021439.1, AC021491.1, AC021549.1, AC021594.2, AC021613.1, AC021678.2, AC021733.2, AC022007.1, AC022034.4, AC022087.1,
AC022098.2, AC022113.1, AC022144.1, AC022146.2, AC022164.1, AC022165.1, AC022182.1, AC022182.2, AC022188.1, AC022196.1, AC022201.2, AC022211.3, AC022364.1, AC022392.1, AC022400.2, AC022405.1, AC022447.3, AC022447.5, AC022447.6, AC022469.2, AC022509.3, AC022509.4, AC022558.2, AC022558.3, AC022613.2,
AC022613.3, AC022706.1, AC022730.3, AC022762.1, AC022784.3, AC022784.6, AC022874.1, AC022903.1, AC022915.3, AC022916.1, AC022929.2, AC022960.2, AC023034.1, AC023078.1, AC023194.3, AC023300.1, AC023302.1, AC023310.4, AC023347.1, AC023389.1, AC023403.1, AC023449.2, AC023509.3, AC023632.6, AC023669.1,
AC023790.2, AC023794.6, AC023813.1, AC023824.1, AC023946.1, AC024257.5, AC024267.6, AC024270.2, AC024560.1, AC024560.3, AC024610.2, AC024614.1, AC024614.4, AC024619.1, AC024651.2, AC024884.2, AC024909.1, AC025048.1, AC025165.4, AC025165.5, AC025171.5, AC025178.1, AC025219.1, AC025257.1, AC025262.1,
AC025271.3, AC025271.4, AC025280.1, AC025283.2, AC025287.3, AC025437.4, AC025437.5, AC025521.1, AC025575.2, AC025752.1, AC025754.1, AC025766.1, AC025871.2, AC025947.1, AC026124.2, AC026191.1, AC026202.2, AC026202.3, AC026271.3, AC026316.3, AC026333.3, AC026368.1, AC026391.1, AC026401.1, AC026401.2,
AC026458.2, AC026470.3, AC026471.5, AC026620.1, AC026691.1, AC026765.2, AC026770.1, AC026785.3, AC026787.1, AC026790.1, AC026803.2, AC026992.1, AC027018.1, AC027031.1, AC027031.2, AC027088.2, AC027097.2, AC027228.2, AC027243.1, AC027279.2, AC027288.1, AC027307.1, AC027343.3, AC027449.1, AC027644.3,
AC027682.6, AC027763.2, AC027801.4, AC032019.1, AC034102.3, AC034102.6, AC034114.2, AC034154.1, AC034187.1, AC034226.1, AC034229.2, AC034229.3, AC034238.2, AC035139.1, AC039056.2, AC040169.3, AC040170.1, AC040914.1, AC040934.1, AC040977.1, AC044802.2, AC044849.1, AC044873.1, AC048341.2, AC051619.7,
AC051619.8, AC053503.5, AC055716.3, AC055717.2, AC055811.3, AC055822.1, AC058791.1, AC060234.3, AC060765.1, AC061709.2, AC061975.1, AC061975.7, AC063965.1, AC063976.1, AC064801.1, AC064805.1, AC064807.3, AC064834.1, AC064836.2, AC064853.1, AC064871.2, AC066613.1, AC067750.1, AC067817.1, AC067930.1,
AC068051.1, AC068134.2, AC068189.1, AC068205.1, AC068205.2, AC068234.3, AC068389.1, AC068389.2, AC068580.1, AC068594.1, AC068599.1, AC068672.3, AC068675.1, AC068724.1, AC068790.4, AC068790.6, AC068790.9, AC068831.6, AC068987.1, AC068987.2, AC068993.2, AC069185.1, AC069209.1, AC069213.1, AC069234.5,
AC069503.1, AC069542.2, AC073046.1, AC073050.1, AC073133.2, AC073257.1, AC073257.2, AC073263.1, AC073263.2, AC073314.1, AC073333.1, AC073389.1, AC073476.4, AC073486.1, AC073525.1, AC073575.2, AC073655.2, AC073842.1, AC073896.4, AC073912.2, AC074011.1, AC074029.3, AC074044.1, AC074050.2, AC074050.3,
AC074099.1, AC074135.1, AC074138.1, AC074237.1, AC074257.1, AC078776.1, AC078795.1, AC078795.2, AC078802.1, AC078846.1, AC078850.2, AC078909.1, AC078929.1, AC078962.3, AC079031.1, AC079070.1, AC079075.1, AC079148.1, AC079174.1, AC079305.1, AC079305.3, AC079313.2, AC079322.1, AC079385.3, AC079414.1,
AC079447.1, AC079584.1, AC079600.3, AC079610.1, AC079612.2, AC079684.1, AC079779.1, AC079790.1, AC079834.2, AC079907.1, AC080011.1, AC080013.5, AC080013.6, AC080129.1, AC083836.1, AC083843.2, AC083862.2, AC083864.1, AC083880.1, AC084024.3, AC084036.1, AC084083.1, AC084116.2, AC084211.1, AC084809.1,
AC084855.1, AC084864.1, AC087164.1, AC087190.3, AC087222.1, AC087239.1, AC087260.1, AC087273.1, AC087392.3, AC087393.2, AC087501.4, AC087612.1, AC087623.1, AC087627.1, AC087741.2, AC087749.2, AC087752.3, AC087752.4, AC089987.2, AC089999.1, AC090115.1, AC090116.1, AC090164.2, AC090229.1, AC090286.1,
AC090358.1, AC090360.1, AC090425.3, AC090510.2, AC090527.3, AC090607.5, AC090617.1, AC090630.1, AC090696.1, AC090753.1, AC090772.1, AC090826.2, AC090912.1, AC090922.1, AC090948.2, AC090952.2, AC090970.1, AC090970.2, AC090983.1, AC091027.2, AC091043.1, AC091045.1, AC091059.1, AC091133.3, AC091153.2,
AC091153.4, AC091179.1, AC091212.1, AC091271.1, AC091488.1, AC091544.5, AC091563.1, AC091564.3, AC091564.5, AC091564.6, AC091685.1, AC091705.1, AC091736.1, AC091946.1, AC091951.2, AC091965.1, AC092120.1, AC092143.2, AC092171.4, AC092295.1, AC092336.1, AC092376.1, AC092422.1, AC092431.1, AC092436.3,
AC092447.4, AC092535.4, AC092653.1, AC092674.1, AC092687.1, AC092718.4, AC092718.5, AC092720.1, AC092800.1, AC092803.1, AC092807.1, AC092807.3, AC092813.2, AC092849.2, AC092903.2, AC092916.1, AC092944.1, AC092966.1, AC093072.1, AC093159.1, AC093249.2, AC093283.1, AC093334.1, AC093459.1, AC093484.2,
AC093496.1, AC093503.1, AC093512.1, AC093620.1, AC093627.7, AC093668.2, AC093702.1, AC093732.1, AC093732.2, AC093752.2, AC093833.1, AC093871.1, AC095057.2, AC096536.2, AC096543.1, AC096649.1, AC096677.2, AC096920.1, AC096996.2, AC097358.2, AC097532.2, AC097639.1, AC097724.1, AC098614.1, AC098649.1,
AC098820.3, AC098828.2, AC098850.2, AC098934.4, AC099066.1, AC099314.1, AC099343.2, AC099482.1, AC099508.1, AC099524.1, AC099676.1, AC099681.2, AC099753.1, AC099786.1, AC099811.4, AC099811.5, AC100774.1, AC100778.1, AC100778.3, AC100786.2, AC100788.1, AC100791.1, AC100791.2, AC100797.1, AC100810.3,
AC100827.4, AC100830.3, AC100835.1, AC100839.2, AC100861.2, AC100871.2, AC103691.2, AC103702.1, AC103719.1, AC103724.3, AC103739.1, AC103843.1, AC103855.3, AC103858.2, AC103952.1, AC103987.2, AC104051.1, AC104119.1, AC104123.1, AC104135.1, AC104151.1, AC104184.1, AC104187.1, AC104411.1, AC104417.2,
AC104461.1, AC104472.1, AC104521.1, AC104532.2, AC104564.2, AC104564.3, AC104564.4, AC104640.1, AC104662.2, AC104664.1, AC104667.1, AC104791.1, AC104836.1, AC104964.2, AC104984.1, AC104984.5, AC104985.1, AC104985.2, AC105020.2, AC105020.6, AC105046.1, AC105177.1, AC105206.1, AC105275.2, AC105345.1,
AC105389.1, AC105393.2, AC105415.1, AC105935.2, AC106028.2, AC106028.3, AC106028.4, AC106037.3, AC106739.1, AC106744.1, AC106745.1, AC106795.2, AC106795.3, AC106799.1, AC106820.3, AC106872.9, AC106874.1, AC106875.2, AC106886.3, AC107079.1, AC107241.1, AC107294.3, AC107373.2, AC107909.1, AC107926.1,
AC107982.2, AC108002.1, AC108058.1, AC108102.1, AC108134.2, AC108136.1, AC108142.1, AC108449.1, AC108488.1, AC108676.1, AC108681.1, AC108693.2, AC108868.1, AC109349.1, AC109492.1, AC110048.2, AC110285.5, AC110285.6, AC110288.1, AC110769.1, AC110921.1, AC111149.2, AC111152.2, AC111170.2, AC112220.2,
AC112503.1, AC112512.1, AC112721.2, AC112907.1, AC112907.3, AC113189.1, AC113192.1, AC113194.1, AC113391.2, AC113607.1, AC113615.1, AC114284.1, AC114321.1, AC114489.1, AC114781.2, AC114814.1, AC114956.1, AC114956.3, AC116003.3, AC116021.1, AC116036.2, AC116348.3, AC116351.2, AC116366.1, AC116651.1,
AC118553.1, AC118755.2, AC119396.1, AC119427.1, AC120024.1, AC121320.1, AC121338.2, AC121757.1, AC121761.2, AC122694.1, AC122710.1, AC122719.2, AC123595.2, AC123786.1, AC123912.1, AC124066.1, AC124067.2, AC124069.1, AC124276.1, AC124283.1, AC124283.3, AC125257.1, AC125421.1, AC125421.2, AC125494.1,
AC125603.1, AC125603.3, AC125613.1, AC126175.2, AC126177.3, AC126323.6, AC126696.1, AC126768.1, AC126768.2, AC126773.6, AC127002.2, AC127522.1, AC127537.1, AC128687.2, AC128709.1, AC128709.3, AC129492.2, AC130324.1, AC130324.3, AC130343.2, AC130371.1, AC130650.1, AC130895.1, AC131009.3, AC131157.1,
AC131159.1, AC131159.2, AC131235.3, AC132192.1, AC132803.1, AC132872.1, AC132872.2, AC133550.3, AC133552.5, AC133634.1, AC134043.2, AC134312.1, AC134312.3, AC134312.4, AC134312.6, AC134349.1, AC134508.1, AC134772.1, AC135012.1, AC135012.2, AC135048.2, AC135048.3, AC135050.1, AC135178.4, AC135782.2,
AC136475.9, AC136628.1, AC136628.4, AC136777.1, AC137579.1, AC137590.1, AC137590.2, AC137630.3, AC137834.2, AC137894.1, AC137936.1, AC138207.4, AC138230.1, AC138393.3, AC138466.1, AC138512.1, AC138932.2, AC138956.2, AC139149.1, AC139491.3, AC139493.2, AC139720.2, AC140725.1, AC144450.1, AC144836.1,
AC145207.1, AC145207.6, AC145285.3, AC145423.2, AC145423.3, AC147067.1, AC147651.3, AC148477.2, AC211433.2, AC211476.2, AC233266.2, AC233309.1, AC233701.1, AC233702.7, AC233976.1, AC233992.3, AC239803.1, AC242426.2, AC242426.3, AC242842.1, AC242988.1, AC243571.2, AC243585.2, AC243654.1, AC243773.1,
AC243829.1, AC244394.2, AC244502.3, AC244517.11, AC244517.4, AC244517.7, AC244517.9, AC245014.1, AC245041.2, AC245100.1, AC245100.6, AC245164.1, AC245519.1, AC245884.10, AC246680.1, AC246785.3, AC247036.1, AC254562.2, AC254629.1, AC254633.1, ACAA1, ACACA, ACACB, ACAD10, ACAD11,
ACAD8, ACADL, ACADM, ACADS, ACADSB, ACAN, ACAP2, ACAP3, ACAT1, ACAT2, ACBD3, ACBD4, ACBD5, ACBD7, ACCS, ACD, ACE, ACER2, ACER3, ACHE, ACIN1, ACKR1, ACKR2, ACKR3, ACKR5,
ACLY, ACNATP, ACO2, ACOT11, ACOT12, ACOT13, ACOT2, ACOT7, ACOT8, ACOT9, ACOX1, ACOX2, ACOX3, ACOXL, ACP1, ACP2, ACP5, ACP6, ACP7, ACSBG1, ACSBG2, ACSF2, ACSF3, ACSL1, ACSL3,
ACSL6, ACSS1, ACSS2, ACSS3, ACTB, ACTBP14, ACTC1, ACTG1, ACTG1P12, ACTG1P19, ACTG1P23, ACTG1P25, ACTG2, ACTL6A, ACTL6B, ACTMAP, ACTN1, ACTN1-DT, ACTN2, ACTN3, ACTN4, ACTN4P1, ACTR10, ACTR1A, ACTR2,
ACTR3, ACTR3B, ACTR3C, ACTR5, ACTR6, ACTR8, ACVR1B, ACVR1C, ACVR2A, ACVR2B, ACVR2B-AS1, ACVRL1, ACY1, ACY3, ACYP1, ACYP2, ADA, ADA2, ADAD1, ADAD2, ADAM10, ADAM11, ADAM12, ADAM15, ADAM17,
ADAM18, ADAM19, ADAM1B, ADAM2, ADAM23, ADAM24P, ADAM28, ADAM30, ADAM32, ADAM3A, ADAM5, ADAM9, ADAMTS1, ADAMTS10, ADAMTS12, ADAMTS13, ADAMTS14, ADAMTS16, ADAMTS17, ADAMTS18, ADAMTS19, ADAMTS2, ADAMTS20, ADAMTS3, ADAMTS6,
ADAMTS7, ADAMTS7P1, ADAMTS7P3, ADAMTS9, ADAMTS9-AS1, ADAMTSL1, ADAMTSL2, ADAMTSL3, ADAMTSL4, ADAMTSL5, ADAP1, ADAP2, ADAR, ADARB1, ADARB2, ADARB2-AS1, ADAT1, ADAT2, ADAT3, ADCK1, ADCK2, ADCY1, ADCY10, ADCY10P1, ADCY2,
ADCY3, ADCY4, ADCY5, ADCY6, ADCY6-DT, ADCY7, ADCY9, ADCYAP1, ADCYAP1R1, ADD1, ADD2, ADD3, ADD3-AS1, ADGB, ADGB-DT, ADGRA1, ADGRA2, ADGRA3, ADGRA3P1, ADGRB2, ADGRD1, ADGRD2, ADGRE2, ADGRE3, ADGRE5,
ADGRF1, ADGRF3, ADGRG1, ADGRG5, ADGRG6, ADGRL1, ADGRL1-AS1, ADGRL4, ADGRV1, ADH5, ADH5P3, ADHFE1, ADI1, ADIG, ADIPOR2, ADK, ADM, ADNP, ADO, ADORA1, ADORA2A, ADORA2A-AS1, ADPGK, ADPGK-AS1, ADPRH,
ADPRM, ADPRS, ADRA1A, ADRA1D, ADRA2A, ADRA2C, ADRB1, ADRB3, ADSL, ADSS1, ADTRP, AEBP2, AEN, AF038458.2, AF064858.3, AF064860.2, AF106564.1, AF111167.1, AF111169.3, AF121898.1, AF127577.2, AF129408.1, AF131215.2, AF131216.4, AF213884.3,
AF241728.1, AFAP1, AFAP1L1, AFAP1L2, AFDN, AFF1, AFF3, AFF4, AFF4-DT, AFG1L, AFG2A, AFG3L1P, AFG3L2, AFMID, AFTPH, AGA, AGA-DT, AGAP1, AGAP1P2, AGAP2, AGAP2-AS1, AGAP3, AGAP5, AGBL1, AGBL2,
AGBL3, AGBL4-AS1, AGBL5, AGER, AGFG2, AGGF1, AGGF1P6, AGGF1P7, AGGF1P8, AGGF1P9, AGK, AGK-DT, AGL, AGMO, AGO1, AGO2, AGO3, AGO4, AGPAT1, AGPAT3, AGPAT4, AGPAT5, AGPAT5P1, AGPS, AGPS-DT,
AGRN, AGT, AGTPBP1, AGTR1, AGTRAP, AGXT, AGXT2, AHCTF1, AHCY, AHCYL1, AHCYP7, AHI1, AHI1-DT, AHNAK, AHNAK2, AHRR, AHSA1, AHSA2P, AHSG, AHSP, AIDA, AIF1L, AIFM2, AIG1, AIG1P1,
AIM2, AIMP1, AIMP2, AIRE, AIRIM, AJ003147.1, AJ009632.1, AJ009632.2, AJUBA, AK2, AK2P1, AK3, AK3P3, AK3P4, AK4, AK5, AK6, AK6P1, AK6P2, AK7, AK8, AK9, AKAIN1, AKAP1, AKAP1-DT,
AKAP10, AKAP11, AKAP12, AKAP13, AKAP19, AKAP2, AKAP3, AKAP5, AKAP6, AKAP7, AKAP8, AKAP8L, AKAP9, AKIP1, AKIRIN1, AKIRIN2, AKNA, AKR1A1, AKR1B1, AKR1B10, AKR1B15, AKR1C1, AKR1D1, AKR1E2, AKR7A2,
AKR7L, AKT1, AKT1S1, AKT2, AKT3, AKTIP, AL008718.3, AL009181.1, AL020996.1, AL021391.1, AL021578.1, AL021707.3, AL021707.5, AL021878.2, AL022313.4, AL022323.2, AL022724.2, AL023284.4, AL023803.3, AL023806.1, AL023881.1, AL031118.1, AL031186.1, AL031275.1, AL031280.1,
AL031428.1, AL031432.1, AL031432.3, AL031593.1, AL031665.2, AL031674.1, AL031710.2, AL031717.1, AL031775.1, AL031775.2, AL031848.2, AL033528.2, AL034374.1, AL034376.2, AL034428.1, AL034548.1, AL034550.1, AL035420.3, AL035701.1, AL035706.1, AL049594.1, AL049612.1, AL049777.1, AL049780.2, AL049796.1,
AL049833.2, AL049836.1, AL049836.2, AL049840.4, AL049870.3, AL049874.3, AL050327.1, AL050338.1, AL050343.2, AL079307.2, AL080251.1, AL080276.2, AL080317.1, AL096701.3, AL109614.1, AL109811.4, AL109837.2, AL109923.1, AL109945.1, AL109954.1, AL110115.1, AL110292.1, AL110504.1, AL117328.2, AL117335.1,
AL117348.1, AL117379.1, AL118522.1, AL118556.1, AL121612.1, AL121760.1, AL121820.2, AL121852.1, AL121901.1, AL121906.1, AL121917.2, AL121944.1, AL121985.1, AL121987.1, AL122035.1, AL122125.1, AL132655.2, AL132655.3, AL132656.3, AL132765.2, AL132796.1, AL132796.2, AL132857.1, AL133163.2, AL133163.3,
AL133167.1, AL133240.1, AL133255.1, AL133268.2, AL133297.1, AL133299.1, AL133304.2, AL133304.3, AL133342.1, AL133346.1, AL133355.1, AL133372.2, AL133387.1, AL133396.2, AL133467.2, AL133492.1, AL133551.1, AL135818.2, AL135905.1, AL135924.2, AL136115.2, AL136141.1, AL136172.1, AL136181.1, AL136307.1,
AL136309.4, AL136322.1, AL136360.2, AL136526.1, AL136982.2, AL136984.1, AL137024.1, AL137026.1, AL137027.1, AL137060.3, AL137076.1, AL137078.1, AL137230.1, AL137246.2, AL137796.1, AL137798.1, AL137802.2, AL137856.1, AL138478.1, AL138760.1, AL138762.1, AL138767.1, AL138831.1, AL138831.2, AL138895.1,
AL138900.2, AL138966.2, AL138995.1, AL139023.1, AL139035.1, AL139099.1, AL139099.2, AL139099.4, AL139118.1, AL139123.1, AL139130.1, AL139142.1, AL139193.1, AL139254.1, AL139288.1, AL139317.1, AL139317.3, AL139393.2, AL139420.2, AL139424.1, AL157359.1, AL157371.1, AL157373.2, AL157392.3, AL157392.4,
AL157400.1, AL157400.5, AL157414.2, AL157813.1, AL157871.5, AL157904.1, AL157938.2, AL158055.1, AL158071.4, AL158147.1, AL158151.3, AL158152.2, AL158211.1, AL158211.3, AL158817.1, AL158835.2, AL159153.1, AL160004.1, AL160006.1, AL160271.2, AL160290.1, AL160291.1, AL160313.1, AL160408.4, AL160411.1,
AL161645.1, AL161668.1, AL161668.4, AL161669.1, AL161669.3, AL161729.1, AL161729.2, AL161729.3, AL161756.1, AL161757.5, AL161785.3, AL162151.1, AL162171.1, AL162231.2, AL162274.1, AL162274.2, AL162311.1, AL162311.3, AL162390.1, AL162391.1, AL162412.1, AL162426.1, AL162431.1, AL162497.1, AL162511.1,
AL162632.3, AL162713.1, AL163953.1, AL352955.1, AL352984.1, AL353052.2, AL353150.1, AL353581.1, AL353593.1, AL353615.1, AL353622.2, AL353708.1, AL353732.1, AL353747.2, AL353801.3, AL353803.2, AL353803.4, AL353803.5, AL354718.2, AL354733.2, AL354824.1, AL354892.1, AL354893.2, AL354919.2, AL354956.1,
AL354984.2, AL355075.4, AL355102.5, AL355112.1, AL355140.1, AL355376.1, AL355472.2, AL355482.1, AL355490.2, AL355810.1, AL355974.2, AL355994.3, AL356017.1, AL356019.1, AL356218.1, AL356309.1, AL356309.2, AL356310.1, AL356311.1, AL356441.1, AL356489.1, AL356652.1, AL356756.1, AL356859.1, AL356966.1,
AL357033.1, AL357054.3, AL357054.4, AL357078.1, AL357078.2, AL357127.1, AL357314.1, AL357558.1, AL358115.1, AL358332.1, AL358393.1, AL358472.3, AL358472.4, AL358473.1, AL358613.2, AL358779.1, AL359182.1, AL359237.1, AL359258.2, AL359317.1, AL359397.1, AL359397.2, AL359475.1, AL359502.1, AL359532.1,
AL359555.1, AL359636.2, AL359694.2, AL359710.1, AL359711.2, AL359764.1, AL359851.1, AL359878.1, AL359915.1, AL359921.1, AL359921.2, AL359962.2, AL360157.1, AL360219.1, AL360268.2, AL365181.4, AL365184.1, AL365295.1, AL365330.1, AL365434.1, AL365436.2, AL389889.1, AL390254.1, AL390294.1, AL390726.3,
AL390786.1, AL390816.1, AL390816.2, AL390856.1, AL390866.1, AL390961.1, AL390961.2, AL391069.1, AL391069.3, AL391335.1, AL391421.1, AL391422.3, AL391497.1, AL391834.1, AL391869.1, AL392046.1, AL392172.1, AL441943.2, AL442125.2, AL442128.2, AL445222.1, AL445228.1, AL445237.1, AL445307.1, AL445490.1,
AL445531.1, AL445584.2, AL445645.1, AL449266.1, AL450263.1, AL450267.1, AL450306.1, AL450322.1, AL450344.1, AL450344.3, AL450345.1, AL450468.2, AL450990.1, AL450992.1, AL451007.2, AL451049.1, AL451067.1, AL451085.1, AL451127.1, AL512274.1, AL512288.1, AL512306.3, AL512310.9, AL512380.2, AL512444.1,
AL512598.1, AL512604.3, AL512625.2, AL512770.1, AL513164.1, AL513314.1, AL513314.2, AL513320.1, AL513324.1, AL513327.1, AL513478.2, AL513523.4, AL513542.1, AL583722.2, AL583722.3, AL583839.1, AL583859.1, AL589743.4, AL589765.6, AL589843.1, AL589923.1, AL590787.1, AL591623.1, AL591721.1, AL591926.5,
AL592146.1, AL592166.1, AL592295.4, AL592424.1, AL592494.2, AL596094.1, AL596202.1, AL596247.1, AL603832.1, AL603839.1, AL603910.1, AL606468.1, AL606760.2, AL606970.2, AL627171.1, AL627230.1, AL645608.2, AL645924.1, AL645939.4, AL645941.1, AL645941.3, AL662791.1, AL662797.1, AL662844.3, AL669970.3,
AL683807.2, AL691403.2, AL691432.2, AL713965.1, AL731577.2, AL772155.1, AL772202.1, AL772337.2, AL773545.1, AL807752.5, AL807757.2, AL844908.1, AL929236.1, ALAD, ALAS1, ALCAM, ALDH18A1, ALDH1A1, ALDH1A2, ALDH1A3, ALDH1A3-AS1, ALDH1B1, ALDH1L1, ALDH1L2, ALDH3A2,
ALDH3B2, ALDH4A1, ALDH5A1, ALDH6A1, ALDH7A1, ALDH7A1P1, ALDH9A1, ALDOA, ALDOC, ALG1, ALG11, ALG14, ALG1L3P, ALG1L9P, ALG2, ALG3, ALG5, ALG6, ALG8, ALG9, ALK, ALKAL1, ALKAL2, ALKBH1, ALKBH2,
ALKBH3, ALKBH4, ALKBH5, ALKBH6, ALKBH7, ALKBH8, ALMS1, ALMS1P1, ALOX12, ALOX12B, ALOX12P2, ALOX15, ALOX5, ALOXE3, ALPG, ALPK2, ALPK2-AS1, ALPK3, ALPL, ALPP, ALS2, ALS2CL, ALX1, ALYREF, AMACR,
AMBP, AMD1, AMDHD1, AMER3, AMFR, AMIGO2, AMMECR1, AMMECR1L, AMN, AMN1, AMN1-AS1, AMOT, AMOTL1, AMOTL2, AMPD2, AMPD3, AMPH, AMT, AMZ1, AMZ2, AMZ2P1, ANAPC10, ANAPC11, ANAPC13, ANAPC15,
ANAPC15P2, ANAPC16, ANAPC2, ANAPC4, ANAPC5, ANAPC7, ANG, ANGEL1, ANGEL2, ANGPTL2, ANGPTL4, ANGPTL6, ANGPTL7, ANK1, ANK2, ANK3, ANKAR, ANKDD1A, ANKDD1B, ANKEF1, ANKFN1, ANKFY1, ANKH, ANKHD1, ANKHD1-EIF4EBP3,
ANKIB1, ANKK1, ANKLE2, ANKMY1, ANKMY2, ANKRA2, ANKRD10, ANKRD11, ANKRD11-DT, ANKRD12, ANKRD13A, ANKRD13B, ANKRD13C, ANKRD13C-DT, ANKRD13D, ANKRD16, ANKRD17, ANKRD17-DT, ANKRD18B, ANKRD18EP, ANKRD19P, ANKRD2, ANKRD20A11P, ANKRD20A18P, ANKRD20A5P,
ANKRD20A8P, ANKRD24, ANKRD27, ANKRD28, ANKRD29, ANKRD31, ANKRD33BP1, ANKRD34A, ANKRD34C-AS1, ANKRD35, ANKRD36, ANKRD36B, ANKRD36C, ANKRD37, ANKRD40CL, ANKRD42-DT, ANKRD44, ANKRD46, ANKRD49, ANKRD52, ANKRD53, ANKRD54, ANKRD55, ANKRD6, ANKRD60,
ANKRD62, ANKRD62P1, ANKRD63, ANKRD66, ANKRD7, ANKRD9, ANKS1A, ANKS1B, ANKS3, ANKS6, ANKZF1, ANLN, ANO1, ANO10, ANO2, ANO3, ANO4, ANO7, ANP32A, ANP32AP1, ANP32B, ANP32E, ANPEP, ANTKMT, ANTXR1,
ANTXR2, ANTXRL, ANXA11, ANXA2, ANXA2R, ANXA2R-AS1, ANXA3, ANXA4, ANXA6, ANXA8, ANXA8L1, ANXA9, AOAH, AOAH-IT1, AOC1, AOC4P, AOPEP, AP000240.1, AP000282.1, AP000317.1, AP000347.2, AP000350.5, AP000432.1, AP000439.3, AP000547.3,
AP000593.3, AP000640.1, AP000692.2, AP000697.1, AP000721.2, AP000753.1, AP000769.2, AP000842.1, AP000864.1, AP000873.3, AP000879.2, AP000892.1, AP000894.4, AP000907.2, AP000915.2, AP000919.4, AP000936.1, AP000943.1, AP001007.2, AP001007.3, AP001011.1, AP001021.2, AP001021.3, AP001025.1, AP001029.1,
AP001046.1, AP001062.2, AP001065.2, AP001094.1, AP001107.2, AP001107.3, AP001107.5, AP001116.1, AP001120.1, AP001160.2, AP001178.1, AP001180.2, AP001180.4, AP001189.4, AP001198.2, AP001266.2, AP001267.1, AP001267.2, AP001269.4, AP001271.1, AP001363.2, AP001412.1, AP001429.1, AP001432.1, AP001434.1,
AP001437.1, AP001439.1, AP001442.1, AP001469.2, AP001469.3, AP001496.2, AP001619.1, AP001619.2, AP001775.2, AP001781.1, AP001790.1, AP001972.4, AP002336.2, AP002340.1, AP002433.1, AP002478.2, AP002505.1, AP002761.4, AP002812.5, AP002815.1, AP002840.2, AP002856.1, AP002856.3, AP003027.1, AP003066.1,
AP003096.1, AP003100.1, AP003128.1, AP003170.4, AP003306.2, AP003355.2, AP003419.2, AP003471.1, AP003500.1, AP003501.1, AP003555.1, AP003555.2, AP003680.1, AP003717.1, AP003774.1, AP003900.1, AP004550.1, AP004609.1, AP004609.3, AP005121.1, AP005121.2, AP005131.1, AP005131.3, AP005131.7, AP005136.3,
AP005202.1, AP005202.2, AP005203.1, AP005262.2, AP005264.1, AP005264.4, AP005271.1, AP005273.1, AP005329.3, AP005432.2, AP005482.2, AP005482.3, AP005901.2, AP006219.1, AP006248.4, AP006287.2, AP006437.1, AP006545.1, AP006748.1, AP007216.2, AP1AR, AP1B1, AP1G1, AP1G2, AP1M1,
AP1M2, AP1S1, AP1S2, AP1S3, AP2A2, AP2B1, AP2M1, AP2S1, AP3B1, AP3B2, AP3D1, AP3M1, AP3M2, AP3S1, AP3S1P1, AP3S2, AP4B1, AP4E1, AP4S1, AP5M1, AP5S1, AP5Z1, APAF1, APBA1, APBA2
